abnormal endoplasmic reticulum morphology
Mus musculus, Mouse Genome Informatics, Mammalian Phenotype annotations of single-gene genotypes

any structural anomaly of irregular network of unit membranes, visible only by electron microscopy, that occurs in the cytoplasm of many eukaryotic cells

Identifier: MP:0009378
Synonyms: abnormal ER morphology
Parent terms: is a abnormal intracellular organelle morphology
Child terms with annotated genes: abnormal sarcoplasmic reticulum morphology (24); dilated endoplasmic reticulum (9)

Genes whose perturbation gives this phenotype (30):
- Abcg2 (ATP binding cassette subfamily G member 2 (Junior blood group)): Abcg2<tm1.1Ssf>/Abcg2<tm1.1Ssf> PMID:23954234
- Atl1 (atlastin GTPase 1): Atl1<tm1.1Cbla>/Atl1<tm1.1Cbla> PMID:35348668
- Atp2c1 (ATPase, Ca++-sequestering): Atp2c1<tm1Ges>/Atp2c1<tm1Ges> PMID:17597066
- Ccpg1 (cell cycle progression 1): Ccpg1<tm1a(EUCOMM)Hmgu>/Ccpg1<tm1a(EUCOMM)Hmgu> PMID:29290589
- Cert1 (ceramide transporter 1): Cert1<Gt(RRF047)Byg>/Cert1<Gt(RRF047)Byg> PMID:19139267
- Chmp2b (charged multivesicular body protein 2B): Chmp2b<tm1.1Hiok>/Chmp2b<+> PMID:34130995
- Col1a1 (collagen, type I, alpha 1): Col1a1<Aga2>/Col1a1<+> PMID:22589248
- Col8a2 (collagen, type VIII, alpha 2): Col8a2<tm1.1Asj>/Col8a2<tm1.1Asj> PMID:22002996; Col8a2<tm2.1Asj>/Col8a2<tm2.1Asj> PMID:23422828; Col8a2<tm1.1Asj>/Col8a2<tm1.1Asj> PMID:23422828
- Copg1 (coatomer protein complex, subunit gamma 1): Copg1<em1Geha>/Copg1<em1Geha> PMID:33529166
- Dnajb9 (DnaJ heat shock protein family (Hsp40) member B9): Dnajb9<Gt(KST256)Byg>/Dnajb9<Gt(KST256)Byg> PMID:24336520
- Fkbp10 (FK506 binding protein 10): Fkbp10<tm2a(EUCOMM)Wtsi>/Fkbp10<tm2a(EUCOMM)Wtsi> PMID:24777781
- fm (foam cell reticulosis): fm/fm PMID:4360771
- Fyco1 (FYVE and coiled-coil domain containing 1): Fyco1<tm1.2Arte>/Fyco1<tm1.2Arte> PMID:35343376
- Gdap1 (ganglioside-induced differentiation-associated-protein 1): Gdap1<tm1.2Geno>/Gdap1<tm1.2Geno> PMID:25860513
- Grn (granulin): Grn<tm1.1Hiok>/Grn<+> PMID:34130995
- Lman1 (lectin, mannose-binding, 1): Lman1<Gt(XST010)Byg>/Lman1<Gt(XST010)Byg> PMID:21795745
- Magi2 (membrane associated guanylate kinase, WW and PDZ domain containing 2): Magi2<tm1Key>/Magi2<tm1Key> PMID:25271328
- Mp (micropinna microphthalmia): Mp/Mp PMID:24348270
- Muc2 (mucin 2): Muc2<wnn>/Muc2<wnn> PMID:18318598; Muc2<eey>/Muc2<eey> PMID:18318598
- P4ha1 (procollagen-proline, 2-oxoglutarate 4-dioxygenase (proline 4-hydroxylase), alpha 1 polypeptide): P4ha1<tm1Jomy>/P4ha1<tm1Jomy> PMID:17135260
- Plp2 (proteolipid protein 2): Plp2<tm1Dva>/Y PMID:26512060
- Reep1 (receptor accessory protein 1): Reep1<Gt(OST398247)Tigm>/Reep1<Gt(OST398247)Tigm> PMID:27638887
- Rhbdd1 (rhomboid domain containing 1): Rhbdd1<tm1.1Mfm>/Rhbdd1<tm1.1Mfm> PMID:35436469
- Sidt2 (SID1 transmembrane family, member 2): Sidt2<tm1.1Hzha>/Sidt2<tm1.1Hzha> PMID:27233614
- Tardbp (TAR DNA binding protein): Tardbp<tm1.1Hiok>/Tardbp<+> PMID:34130995
- Tlr2 (toll-like receptor 2): Tlr2<tm1Kir>/Tlr2<tm1Kir> PMID:15546996
- Trip11 (thyroid hormone receptor interactor 11): Trip11<m1Mawa>/Trip11<m1Mawa> PMID:20089971
- Umod (uromodulin): Umod<Urehd1>/Umod<+> PMID:23748428
- Vcp (valosin containing protein): Vcp<tm1.1Hiok>/Vcp<+> PMID:34130995
- Vps54 (VPS54 GARP complex subunit): Vps54<wr>/Vps54<wr> PMID:1117319

Further genes annotated to more specific terms (24):
- Rapgef4 (Rap guanine nucleotide exchange factor (GEF) 4)
- Casq2 (calsequestrin 2)
- Trdn (triadin)
- Xlch
- Ank1 (ankyrin 1, erythroid)
- Obscn (obscurin, cytoskeletal calmodulin and titin-interacting RhoGEF)
- Mtmr14 (myotubularin related protein 14)
- Sypl2 (synaptophysin like 2)
- Jph1 (junctophilin 1)
- Cisd2 (CDGSH iron sulfur domain 2)
- Srl (sarcalumenin)
- Stub1 (STIP1 homology and U-Box containing protein 1)
- Cmya5 (cardiomyopathy associated 5)
- Klhl31 (kelch-like 31)
- Aars1 (alanyl-tRNA synthetase 1)
- Dmd (dystrophin, muscular dystrophy)
- Ryr1 (ryanodine receptor 1, skeletal muscle)
- Casq1 (calsequestrin 1)
- Dmpk (dystrophia myotonica-protein kinase)
- Ryr2 (ryanodine receptor 2, cardiac)
- Col6a3 (collagen, type VI, alpha 3)
- Mto1 (mitochondrial tRNA translation optimization 1)
- Camk2d (calcium/calmodulin-dependent protein kinase II, delta)
- Cacna1s (calcium channel, voltage-dependent, L type, alpha 1S subunit)
